PMC3145766-pone.0022856.s007.xlsx-Down-reg-overrep-bp-BINGO-Unnamed 141
Homo sapiens, Enrichr library Rummagene signatures

Study: PMC3145766
Set type: gene sets mined from supplementary tables of open-access papers
Resource: https://rummagene.com/

Labelled down (12):
FBXO28, SLFN12, CDCP1, EEF1E1, FLRT3, SLFN12L, TRIM45, TGIF1, NOP14, AMDHD2, NTF3, PSME4
